# Positive Regulation of Organelle Assembly (GO:1902117)

Organism: Homo sapiens
Source: Enrichr library GO Biological Process 2026
Set type: genes annotated to a Gene Ontology biological process
Resource: http://www.geneontology.org/

Genes (65):
PIP4K2B, SASS6, CNOT2, ARHGAP35, NUP62, RABL3, DYNC1H1, CAPRIN1, TMEM216, SAXO1, RALB, SH3GLB1, TRIM32, SDC1, CNOT1, SDCBP, PLK4, RAB3GAP1, G3BP2, PPP1R35, FUZ, HTT, PIP4K2A, LRSAM1, ATG2A,
CNOT6, IFT20, SPAG5, TNF, PDCD6IP, PIP4K2C, CSF2, ENTR1, STX18, SNX18, RAB3GAP2, WIPI1, NUMA1, FSCN1, GPSM2, CCP110, SNX30, WDR45, ELAPOR1, KCTD17, CCDC88A, USP33, RAB11FIP3, STIL, MARK4,
CPAP, IL5, SNX7, GSK3B, CROCC, TAPT1, SDC4, SNX4, IFT88, CNOT6L, G3BP1, CEP120, MOAP1, BBS4, UBAP2L
